diacylglycerol biosynthetic process
Bos taurus, Gene Ontology annotations

The chemical reactions and pathways resulting in the formation of diacylglycerol, a glyceride in which any two of the R groups (positions not specified) are acyl groups while the remaining R group can be either H or an alkyl group.

Identifier: GO:0006651
Synonyms: diacylglycerol anabolism; diacylglycerol biosynthesis; diacylglycerol formation; diacylglycerol synthesis; diglyceride biosynthesis
Parent terms: is a diacylglycerol metabolic process; is a acylglycerol biosynthetic process
Aspect: biological process
Evidence codes: IBA biological aspect of ancestor; IEA electronic annotation; ISS sequence or structural similarity

Genes annotated directly (2):
- MOGAT1 (monoacylglycerol O-acyltransferase 1): involved in, IBA
- PLCE1 (phospholipase C epsilon 1): involved in, IEA

Genes annotated directly: involved in, ISS (4):
DGAT2 GPAM PLA2G15 PNPLA2
